Organism: Homo sapiens
Source: Harmonizome dataset NURSA Protein Complexes
Set type: protein complex
Association: protein-protein complex associations by identification of protein in complex recovered using IP-MS
Measurement: protein complex by immuno-precipitation followed by mass spectrometry

Genes (291):
NOP56, RPLP0, PBRM1, TAF6, CUL4A, DCTN1, MKI67, LILRB2, SYMPK, DDB1, WDR5, HNRNPK, WIZ, TAF10, COIL, MDC1, NCAPD3, TUBB7P, HSPA1L, MCM10, SKIC2, CTNND1, RCOR1, RBM14, DNAJA1,
MSH6, RBM25, RFC1, MATR3, ELOA, ALYREF, NUMA1, YY1, PDCD4, UBR5, SMARCC2, POLDIP3, SMC1A, DDX39A, RPRD2, TUBA1C, DDX41, CCT2, CACUL1, KPNA5, TOP2A, NDRG1, UBTF, DDX46, KIF22,
SCAF8, LDHA, NCOR1, PHGDH, RXRB, HNRNPA2B1, ACTL6A, VIM, SMARCA5, KPNB1, RIF1, HCFC1, FLNA, SPAG5, DDX5, HSPA8, SETD2, XPO1, RUVBL1, RPA2, TRIM28, HNRNPU, FUS, TBL3, NOL7,
PIAS1, TARDBP, EXOSC6, C4B, TPR, KIF17, NPM1, KHDRBS1, API5, PCBP3, POLR1A, CHD8, RFC2, TAF9, DDX3X, FIP1L1, EHBP1L1, PKP3, SEPTIN9, EIF4G1, MUC16, TUBB6, CDK9, PRDX1, SSX2,
KIFC1, DIDO1, TUBB, GATAD2B, SNW1, NOLC1, PPP1CB, TUBB2A, PRPF40A, GTF2H4, SNRPA1, WRNIP1, EIF4A2, KIF20A, TMPO, EPB41L2, CCNT1, SYNCRIP, SNRNP40, SNRNP200, PRPF6, RAVER1, LIG3, EIF4A1, DDIT4,
TUBA3E, ACTG2, DYNC1H1, DOCK6, PCBP2, HSPA1B, DNM2, YWHAE, ECT2, SMC3, GTSE1, MED24, RFC3, KDM1A, ACTG1, PRKDC, SNRPN, TAF9B, SMARCA4, XRCC6, ZNF148, MSH2, EEF1A2, NONO, RBM15,
ZNF318, GTF2IRD1, SRRM2, GTF2H3, GIGYF2, LMNA, ATR, HNRNPAB, RAB1A, PCNA, RANGAP1, HNRNPH1, DDX23, GTF2I, RPS4Y1, POLR1E, TOP2B, GTF2H2, ANLN, SFPQ, SAMD1, DCD, TRIM21, MAGED2, RBM4,
HNRNPL, MAP7, WDR82, HSP90AA1, HLTF, HSPA5, ANXA2, CCAR2, HNRNPA1, EIF4A3, GTF3C3, CNOT9, STAT5B, HDAC1, RAN, POLR1C, HSPA6, DDX21, MAD1L1, SP1, NCOR2, DDX3Y, PHF8, YWHAQ, HNRNPR,
KIF23, HEATR1, METTL4, WDR36, POLM, RANBP2, PUF60, PARP1, CDCA5, EIF2S1, TOP1, EEF1A1, PCBP1, KLHL7, EHMT1, EPRS1, YWHAZ, CLTC, PTBP1, CEP170, NUP153, SLTM, DDX19A, CLASP2, HNRNPA3,
DHX15, AHNAK, CCT8, B3GLCT, ZNF594, HNRNPM, RPS3, CDC5L, RGPD8, TAX1BP1, RBM39, YWHAG, RAD50, EEF1G, CAPZB, IQGAP1, DSP, U2SURP, KPNA1, U2AF1, GAPDH, ANKRD62, UBA52, ARHGEF1, HSP90AB1,
CCT3, CCDC88A, LMNB2, HNRNPF, PDCD10, GTF3C1, CSTA, SPTAN1, CPSF1, HSPA2, DDX17, ZKSCAN1, TUBB4B, EFTUD2, CLASP1, PGAM5, FUBP1, YWHAB, KHSRP, CSTF2T, KPNA2, NFRKB, PDS5A, RACGAP1, RUVBL2,
RFC4, PFKP, HSPB1, DDX52, MTA2, STAT5A, PLIN3, TCOF1, INTS2, FAT1, PRC1, PRPF8, EWSR1, WAPL, RGPD4, CCT6A

Gene list: BL6998 (ZKSCAN1)
